Signature: Ovarian_Bachvarov06_43genes_ChemoResistance
Species: Homo sapiens
Database: GeneSigDB
Description: Table III. Predictor set of 43 genes differentially expressed between ovarian cancer patients who displayed sensitivity (TTR >22 months) or resistance (TTR ?22 months) to first-line chemotherapy. aAs determined by the ?Support Vector Machines? algorithm of the GeneSpring class prediction analysis. bSome references indicate functions relevant to cancer biology and response to treatment.
Tissue: Ovarian
Study organism: Human
Platform: Agilent_Human1Av2
Source paper: PMID 16964388, Table31

Genes (30):
ACADVL ACAT2 ALDH9A1 BOLA3 CAP2 CCDC167 CCT6A CDCA2 DPP7 DUSP2 HSPA4 INTS13 LDHB LRRC59 LSM7 MPZL1 MRPS17 MRPS24 MRPS9 NDUFB4 PSMD1 PSMD14 PTGDS RBBP7 RSRC1
SNRPC STC2 WDR12 ZNF155 ZNF180
